CORUM Protein Complexes
Organism: Homo sapiens
Source: Harmonizome
Proteins participating in complexes by manual literature curation

## Fertilin complex (Adam1a, Adam2)
Genes: ADAM2

## P53-BARD1-Ku70 complex
Genes: BARD1, TP53, XRCC6

## IKB(epsilon)-RELA-cREL complex
Genes: NFKBIE, REL, RELA

## BETA2-Cyclin D1 complex
Genes: CCND1, NEUROD1

## Itgax-Itgb2-Icam4 complex
A protein complex that consists of an alphaX-beta2 integrin complex bound to intercellular adhesion molecule 4. (Gene Ontology, GO_0071132)
Genes: ICAM4, ITGAX, ITGB2

## XRCC1-LIG3-PNK-TDP1 complex
Genes: LIG3, PNKP, TDP1, XRCC1

## TBPIP/HOP2-MND1 complex
Genes: MND1, PSMC3IP

## TIM50a-SMN1 complex
Genes: SMN1, TIMM50

## Kpna2-Kpnb1 complex
Genes: KPNA2, KPNB1

## MCM2-MCM6-MCM7 complex
Genes: MCM2, MCM6, MCM7

## Pcdhga1-Pcdhgb4 complex
A protein complex that contains the cell adhesion molecules protocadherin-alpha-v4 and protocadherin-gamma-b4, and is involved in the regulation of protein localization to the plasma membrane. (Gene Ontology, GO_0071187)
Genes: PCDHA4, PCDHGB4

## NRG1-IKZF4 complex
Genes: IKZF4, NRG1

## MCM4-MCM6-MCM7 complex
Genes: MCM4, MCM6, MCM7

## Apg16L-Apg12-Apg5 complex
Genes: ATG12, ATG16L1, ATG5

## NgR-TROY-LINGO1 complex
Genes: LINGO1, RTN4R, TNFRSF19

## Tmsb4x-Lims1-Ilk complex
Genes: ILK, LIMS1

## N-NOS-CHIP-HSP70-1 complex
Genes: HSPA1A, NOS1, STUB1

## GNA14-p115RhoGEF complex
Genes: ARHGEF1, GNA14

## Vezf1-p68RacGap complex
Genes: ARHGAP22, VEZF1

## SCAMP1-SCAMP2-SCAMP3 complex
Genes: SCAMP1, SCAMP2, SCAMP3

## Abcg5-Abcg1 complex
Genes: ABCG1, ABCG5

## TSG101-VPS37B-VPS28 complex
Genes: TSG101, VPS28, VPS37B

## HNRPF-HNRPH1 complex
Genes: HNRNPF, HNRNPH1

## mPar6c-Mlgl-aPKCz complex
Genes: LLGL1, PARD6A, PRKCZ

## C/EBPalpha-HNF6 complex
Genes: CEBPA, ONECUT1

## RAD51L3-XRCC2 complex
Genes: RAD51D, XRCC2

## ULBP3-KLRK1-HCST complex
Genes: HCST, KLRK1, ULBP3

## Complexin complex (STX3, CPLX1, CPLX3)
Genes: CPLX1, CPLX3, STX3

## Ryk-Wny1-Fzd8 complex
Genes: FZD8, RYK, WNT1

## Pcdhga1-Pcdhgb2 complex
A protein complex that contains the cell adhesion molecules protocadherin-alpha-v4 and protocadherin-gamma-b2, and is involved in the regulation of protein localization to the plasma membrane. (Gene Ontology, GO_0071186)
Genes: PCDHA4, PCDHGB2

